positive regulation of nitric-oxide synthase activity (GO:0051000)
Homo sapiens, miEAA, GO Annotations indirect mature

microRNAs (397):
hsa-let-7b-5p, hsa-miR-1-3p, hsa-miR-100-5p, hsa-miR-101-3p, hsa-miR-103a-3p, hsa-miR-105-5p, hsa-miR-106a-3p, hsa-miR-106a-5p, hsa-miR-106b-3p, hsa-miR-106b-5p, hsa-miR-107, hsa-miR-10b-5p, hsa-miR-1182, hsa-miR-1197, hsa-miR-1207-3p, hsa-miR-1207-5p, hsa-miR-122-5p, hsa-miR-1225-3p, hsa-miR-1226-3p, hsa-miR-1228-5p, hsa-miR-1233-3p, hsa-miR-124-3p, hsa-miR-1247-3p, hsa-miR-1248, hsa-miR-1255a,
hsa-miR-1255b-5p, hsa-miR-125a-3p, hsa-miR-125a-5p, hsa-miR-125b-2-3p, hsa-miR-125b-5p, hsa-miR-126-3p, hsa-miR-1266-5p, hsa-miR-1277-5p, hsa-miR-128-3p, hsa-miR-1283, hsa-miR-129-5p, hsa-miR-1297, hsa-miR-1299, hsa-miR-1304-5p, hsa-miR-130a-3p, hsa-miR-130b-3p, hsa-miR-130b-5p, hsa-miR-132-3p, hsa-miR-1322, hsa-miR-133b, hsa-miR-138-1-3p, hsa-miR-138-2-3p, hsa-miR-138-5p, hsa-miR-139-3p, hsa-miR-142-3p,
hsa-miR-142-5p, hsa-miR-143-3p, hsa-miR-144-3p, hsa-miR-145-5p, hsa-miR-1468-3p, hsa-miR-148b-3p, hsa-miR-149-3p, hsa-miR-151a-3p, hsa-miR-153-5p, hsa-miR-155-5p, hsa-miR-15b-5p, hsa-miR-16-2-3p, hsa-miR-16-5p, hsa-miR-17-5p, hsa-miR-181a-2-3p, hsa-miR-181a-5p, hsa-miR-1827, hsa-miR-183-5p, hsa-miR-184, hsa-miR-185-3p, hsa-miR-185-5p, hsa-miR-186-5p, hsa-miR-187-3p, hsa-miR-188-5p, hsa-miR-18a-5p,
hsa-miR-18b-5p, hsa-miR-1908-5p, hsa-miR-1910-3p, hsa-miR-1914-3p, hsa-miR-192-3p, hsa-miR-192-5p, hsa-miR-193b-3p, hsa-miR-195-3p, hsa-miR-196b-5p, hsa-miR-197-3p, hsa-miR-199a-3p, hsa-miR-199a-5p, hsa-miR-199b-5p, hsa-miR-19a-3p, hsa-miR-19b-3p, hsa-miR-200c-5p, hsa-miR-203a-3p, hsa-miR-203b-3p, hsa-miR-205-3p, hsa-miR-206, hsa-miR-20a-5p, hsa-miR-20b-5p, hsa-miR-21-5p, hsa-miR-210-3p, hsa-miR-2115-3p,
hsa-miR-2117, hsa-miR-215-5p, hsa-miR-216a-3p, hsa-miR-217-5p, hsa-miR-218-5p, hsa-miR-22-3p, hsa-miR-223-3p, hsa-miR-23a-3p, hsa-miR-24-3p, hsa-miR-25-3p, hsa-miR-2682-5p, hsa-miR-26a-5p, hsa-miR-26b-5p, hsa-miR-27a-3p, hsa-miR-27a-5p, hsa-miR-27b-3p, hsa-miR-28-5p, hsa-miR-299-5p, hsa-miR-29b-3p, hsa-miR-301a-3p, hsa-miR-301b-3p, hsa-miR-302a-3p, hsa-miR-302b-3p, hsa-miR-302c-3p, hsa-miR-302d-3p,
hsa-miR-3064-5p, hsa-miR-3074-3p, hsa-miR-30a-5p, hsa-miR-31-3p, hsa-miR-3120-5p, hsa-miR-3121-3p, hsa-miR-3121-5p, hsa-miR-3124-3p, hsa-miR-3128, hsa-miR-3135b, hsa-miR-3139, hsa-miR-3151-3p, hsa-miR-3160-3p, hsa-miR-3161, hsa-miR-3184-5p, hsa-miR-3191-5p, hsa-miR-32-5p, hsa-miR-320a-3p, hsa-miR-324-5p, hsa-miR-326, hsa-miR-329-3p, hsa-miR-329-5p, hsa-miR-330-5p, hsa-miR-335-5p, hsa-miR-338-3p,
hsa-miR-33a-3p, hsa-miR-33a-5p, hsa-miR-340-5p, hsa-miR-346, hsa-miR-34a-5p, hsa-miR-34b-3p, hsa-miR-34b-5p, hsa-miR-3605-5p, hsa-miR-3609, hsa-miR-3610, hsa-miR-3617-5p, hsa-miR-362-3p, hsa-miR-3620-3p, hsa-miR-3622a-3p, hsa-miR-3622b-3p, hsa-miR-3652, hsa-miR-365a-3p, hsa-miR-365b-3p, hsa-miR-3662, hsa-miR-3664-5p, hsa-miR-3666, hsa-miR-3668, hsa-miR-3680-5p, hsa-miR-3681-3p, hsa-miR-3682-3p,
hsa-miR-3689d, hsa-miR-369-3p, hsa-miR-3692-3p, hsa-miR-374a-5p, hsa-miR-374b-5p, hsa-miR-375-3p, hsa-miR-378a-3p, hsa-miR-378a-5p, hsa-miR-378b, hsa-miR-378c, hsa-miR-378d, hsa-miR-378e, hsa-miR-378f, hsa-miR-378h, hsa-miR-378i, hsa-miR-378j, hsa-miR-382-3p, hsa-miR-3929, hsa-miR-3934-5p, hsa-miR-3940-3p, hsa-miR-409-3p, hsa-miR-412-3p, hsa-miR-422a, hsa-miR-423-5p, hsa-miR-424-5p,
hsa-miR-4252, hsa-miR-4277, hsa-miR-4282, hsa-miR-429, hsa-miR-4295, hsa-miR-432-5p, hsa-miR-4323, hsa-miR-433-3p, hsa-miR-4418, hsa-miR-4424, hsa-miR-4430, hsa-miR-4433a-3p, hsa-miR-4436b-5p, hsa-miR-4457, hsa-miR-4463, hsa-miR-4464, hsa-miR-4465, hsa-miR-4470, hsa-miR-4478, hsa-miR-4487, hsa-miR-4490, hsa-miR-4499, hsa-miR-449c-5p, hsa-miR-450b-5p, hsa-miR-451a,
hsa-miR-452-5p, hsa-miR-4522, hsa-miR-454-3p, hsa-miR-4635, hsa-miR-4638-3p, hsa-miR-4639-3p, hsa-miR-4649-3p, hsa-miR-4662a-5p, hsa-miR-4680-5p, hsa-miR-4682, hsa-miR-4683, hsa-miR-4688, hsa-miR-4689, hsa-miR-4705, hsa-miR-4710, hsa-miR-4712-3p, hsa-miR-4722-5p, hsa-miR-4733-3p, hsa-miR-4735-3p, hsa-miR-4742-3p, hsa-miR-4748, hsa-miR-4753-3p, hsa-miR-4757-3p, hsa-miR-4758-3p, hsa-miR-4768-3p,
hsa-miR-4770, hsa-miR-4782-5p, hsa-miR-4793-3p, hsa-miR-4799-5p, hsa-miR-4802-3p, hsa-miR-484, hsa-miR-485-5p, hsa-miR-490-3p, hsa-miR-490-5p, hsa-miR-494-3p, hsa-miR-495-3p, hsa-miR-496, hsa-miR-497-3p, hsa-miR-498-5p, hsa-miR-501-5p, hsa-miR-503-5p, hsa-miR-504-3p, hsa-miR-508-5p, hsa-miR-5088-3p, hsa-miR-5089-3p, hsa-miR-509-3-5p, hsa-miR-509-5p, hsa-miR-5091, hsa-miR-5094, hsa-miR-512-5p,
hsa-miR-513b-5p, hsa-miR-513c-5p, hsa-miR-514b-5p, hsa-miR-516b-5p, hsa-miR-518a-5p, hsa-miR-518c-5p, hsa-miR-5194, hsa-miR-5197-5p, hsa-miR-519c-3p, hsa-miR-519d-3p, hsa-miR-527, hsa-miR-532-5p, hsa-miR-541-3p, hsa-miR-542-3p, hsa-miR-544a, hsa-miR-548ah-5p, hsa-miR-548az-5p, hsa-miR-548n, hsa-miR-548p, hsa-miR-548t-5p, hsa-miR-552-5p, hsa-miR-558, hsa-miR-5681b, hsa-miR-5692a, hsa-miR-5692b,
hsa-miR-5692c, hsa-miR-5697, hsa-miR-5706, hsa-miR-572, hsa-miR-5739, hsa-miR-576-3p, hsa-miR-580-3p, hsa-miR-589-3p, hsa-miR-593-5p, hsa-miR-603, hsa-miR-6088, hsa-miR-6134, hsa-miR-615-3p, hsa-miR-625-3p, hsa-miR-637, hsa-miR-641, hsa-miR-649, hsa-miR-6503-3p, hsa-miR-6509-3p, hsa-miR-651-3p, hsa-miR-6510-3p, hsa-miR-6511a-5p, hsa-miR-6512-3p, hsa-miR-654-3p, hsa-miR-654-5p,
hsa-miR-661, hsa-miR-665, hsa-miR-6720-5p, hsa-miR-6730-3p, hsa-miR-6734-5p, hsa-miR-6738-5p, hsa-miR-6740-3p, hsa-miR-6742-3p, hsa-miR-6743-5p, hsa-miR-6746-5p, hsa-miR-6755-5p, hsa-miR-6760-3p, hsa-miR-6764-3p, hsa-miR-6765-5p, hsa-miR-6768-5p, hsa-miR-6776-3p, hsa-miR-6776-5p, hsa-miR-6787-3p, hsa-miR-6790-3p, hsa-miR-6794-3p, hsa-miR-6799-5p, hsa-miR-6806-5p, hsa-miR-6807-3p, hsa-miR-6808-5p, hsa-miR-6809-3p,
hsa-miR-6815-3p, hsa-miR-6817-3p, hsa-miR-6821-3p, hsa-miR-6824-3p, hsa-miR-6825-5p, hsa-miR-6827-5p, hsa-miR-6830-5p, hsa-miR-6839-5p, hsa-miR-6849-3p, hsa-miR-6851-5p, hsa-miR-6866-3p, hsa-miR-6873-3p, hsa-miR-6884-5p, hsa-miR-6888-3p, hsa-miR-6888-5p, hsa-miR-6893-5p, hsa-miR-7-5p, hsa-miR-708-5p, hsa-miR-7110-3p, hsa-miR-7112-3p, hsa-miR-7158-3p, hsa-miR-7160-5p, hsa-miR-7162-3p, hsa-miR-764, hsa-miR-766-3p,
hsa-miR-767-5p, hsa-miR-7703, hsa-miR-7853-5p, hsa-miR-7854-3p, hsa-miR-7977, hsa-miR-8055, hsa-miR-8064, hsa-miR-8077, hsa-miR-8485, hsa-miR-877-3p, hsa-miR-888-3p, hsa-miR-889-3p, hsa-miR-92a-3p, hsa-miR-93-3p, hsa-miR-93-5p, hsa-miR-935, hsa-miR-940, hsa-miR-942-3p, hsa-miR-96-5p, hsa-miR-98-5p, hsa-miR-99a-5p, hsa-miR-99b-5p
